Organism: Rattus norvegicus
Source: Alliance of Genome Resources disease annotations
Evidence codes: IEA electronic annotation

Associated genes (1):
- Nek8 (NIMA-related kinase 8): implicated via orthology, IEA based on NEK8 (Hsa)

Disease: polycystic kidney disease 8
An autosomal dominant polycystic kidney disease that is characterized by enlarged kidneys, arterial hypertension, and kidney failure and that has material basis in heterozygous mutation in the NEK8 gene on chromosome 17q11.
Identifier: DOID:0051081
Synonyms: PKD8
Parent terms: is a autosomal dominant polycystic kidney disease
